Organism: Mus musculus
Source: miEAA, miRWalk GO mature

microRNAs (8):
mmu-miR-17-5p, mmu-miR-200a-3p, mmu-miR-24-3p, mmu-miR-324-3p, mmu-miR-425-5p, mmu-miR-758-3p, mmu-miR-7b-5p, mmu-miR-9-5p

microRNA set: GO0060484 lung associated mesenchyme development
